Sulfur oxidoreductases, nad(p) as acceptor (OXRSNAD)
Drosophila melanogaster, FlyBase gene groups

Identifier: FBgg0001011
Parent terms: subgroup of Sulfur group oxidoreductases (OXRS)
Child terms with annotated genes: Thioredoxin reductases (TRXR) (4); Unclassified sulfur oxidoreductases, nad(p) as acceptor (OXRSNAD-U) (3)

Thioredoxin reductases (TRXR) (4):
CG4511, SelT, Trxr1, Trxr2

Unclassified sulfur oxidoreductases, nad(p) as acceptor (OXRSNAD-U) (3):
- CG3939 (uncharacterized protein)
- cl (clot)
- Dld
